Gene list: Hyaluronan Uptake And Degradation R-HSA-2160916
Species: Homo sapiens
Database: Enrichr library Reactome 2022
Set type: genes taking part in a curated pathway
Resource: https://reactome.org/download-data

Genes (12):
CD44 CHORDC1 GUSB HEXA HEXB HMMR HYAL2 HYAL3 LYVE1 SLC9A1 SPAM1 STAB2
